oxalate transmembrane transporter activity
Macaca mulatta, Gene Ontology annotations

Enables the transfer of oxalate from one side of a membrane to the other. Oxalate, or ethanedioic acid, occurs in many plants and is highly toxic to animals.

Identifier: GO:0019531
Synonyms: oxalic acid transporter activity
Parent terms: is a dicarboxylic acid transmembrane transporter activity
Aspect: molecular function
Evidence codes: IBA biological aspect of ancestor; IEA electronic annotation

Genes annotated directly (1):
- SLC26A7 (solute carrier family 26 member 7): enables, IEA; IBA

Genes annotated directly: enables, IBA (5):
SLC26A10 SLC26A3 SLC26A4 SLC26A5 SLC26A9

Genes annotated directly: enables, IBA; IEA (4):
SLC26A6 SLC26A1 SLC26A8 SLC26A2
